PMC7136968-EMMM-12-e11466-s004.xlsx-GeneSets-CAF Up - Murine Skin CAF Vs Skin Fb - GSE17817
Homo sapiens, Enrichr library Rummagene signatures

Study: PMC7136968, GSE17817
Set type: gene sets mined from supplementary tables of open-access papers
Resource: https://rummagene.com/

Labelled up (203):
ACOD1, ADGRF5, ADGRL4, ADM, ALAS2, ALOX5AP, APOLD1, ARG2, ARHGAP30, BIK, BST1, BTG2, C1QB, C3AR1, C5AR1, CASP4, CASP5, CASQ2, CASS4, CBLN1, CCL18, CCL19, CCL22, CCL3, CCL3L1,
CCL3L3, CCL4, CCL4L1, CCL4L2, CCL7, CCN1, CCR1, CCRL2, CD14, CD244, CD274, CD3E, CD3G, CD52, CD53, CD69, CD74, CD83, CHL1, CLEC4D, CLEC4E, CLEC6A, CLEC7A, CORO1A, CSF2RB,
CSF3R, CSMD1, CSRNP1, CTLA4, CTSS, CXCL1, CXCL14, CXCL2, CXCL3, CXCL5, CXCL6, CXCR2, CXCR4, CYTIP, CYYR1, DIO2, DMKN, DUSP5, EDNRB, EGR2, EMCN, EREG, ESM1, ETS1, F5,
FCER1G, FCGR2A, FCGR2B, FCGR2C, FGA, FGG, FLT1, FLT4, GAD1, GATA2, GIMAP8, GJB2, GMFG, GPR171, HDC, HOOK1, HOXC13, HP, HPR, ICOS, IFITM1, IFITM3, IKZF1, IL11, IL1B,
IL1RN, IL2RG, IL36G, IL6, IL7R, ITGB2, KRT1, KRT14, KRT16, KRT6A, KRT6B, KRT6C, KRTDAP, LAPTM5, LCN2, LCP1, LGALS7, LGALS7B, LIF, LMNB1, LRG1, LYN, LYVE1, MCAM, MMP10,
MMP12, MMP13, MMP8, MMP9, MMRN1, MMRN2, MPEG1, MRC1, MSR1, MTM1, NCF2, NFASC, NFKBIZ, NLRC5, NR2F1, NR4A1, NR4A2, NR4A3, NRARP, NTS, ORM1, ORM2, OSM, OSMR, P2RY10,
PARM1, PDE4B, PF4, PF4V1, PIK3CG, PLAC8, PLEK, PLSCR1, PMAIP1, PODXL, POU3F1, PROX1, PSMA1, PTGS2, PTPRC, PTPRO, RAC2, REG3G, RELN, RGS1, RGS2, RND1, RPS9, RSAD2, S100A8,
S100A9, SAA1, SAA2, SELL, SELP, SKAP2, SLA, SLC14A1, SLC2A14, SLC2A3, SLPI, SNCA, SOCS3, SPP1, SPRR1A, SPRR1B, SRGN, ST8SIA4, STC1, THEM5, TMEM71, TNFRSF9, TNFSF10, TNFSF11, TREM1,
TSLP, TYROBP, ZC3H12A
